Set: Seta
Species: Homo sapiens
Database: Enrichr library Jensen TISSUES
Set type: genes or proteins expressed in a tissue or cell type
Resource: http://tissues.jensenlab.org/

Genes (14):
- NXF1 (nuclear RNA export factor 1)
- NSFL1C (NSFL1 cofactor)
- FZD6 (frizzled class receptor 6)
- CHMP4B (charged multivesicular body protein 4B)
- UQCC1 (ubiquinol-cytochrome c reductase complex assembly factor 1)
- NOTUM (notum, palmitoleoyl-protein carboxylesterase)
- KCTD3 (potassium channel tetramerization domain containing 3)
- PDCD6 (programmed cell death 6)
- ENY2 (ENY2 transcription and export complex 2 subunit)
- MYBPH (myosin binding protein H)
- CCDC88B (coiled-coil and HOOK domain protein 88B)
- SH3KBP1 (SH3 domain containing kinase binding protein 1)
- MRPS33 (mitochondrial ribosomal protein S33)
- NUMB (NUMB endocytic adaptor protein)
